# CHOP-C/EBP complex

Organism: Homo sapiens
Source: Gene Ontology annotations
Aspect: cellular component
Evidence codes: IBA biological aspect of ancestor; IEA electronic annotation; IPI physical interaction; ISS sequence or structural similarity; NAS non-traceable author statement; TAS traceable author statement

A heterodimeric protein complex that is composed of the transcription factor CHOP (GADD153) and a member of the C/EBP family of transcription factors.

Genes annotated directly (3):
- DDIT3 (DNA damage inducible transcript 3): part of, TAS PMID:14685163; IPI PMID:20102225; ISS; IBA; 1 more
- CEBPB (CCAAT enhancer binding protein beta): part of, NAS PMID:15775988; IPI PMID:20102225; IEA
- CEBPA (CCAAT enhancer binding protein alpha): part of, IPI PMID:20102225; IEA

Identifier: GO:0036488
Synonyms: CHOP-C/EBP dimer; CHOP-C/EBP heterodimer; GADD153-C/EBP complex
Parent terms: is a RNA polymerase II transcription regulator complex
